GO term: primary heart field specification
Species: Canis lupus familiaris
Database: Gene Ontology annotations
Description: The process that results in the delineation of a specific region of the lateral mesoderm into the area which will form the primary beating heart tube. In mammals the primary heart field gives rise to the left ventricle.
Identifier: GO:0003138
Synonyms: FHS specification; first heart field specification
Parent terms: is a heart field specification
Aspect: biological process
Evidence codes: IEA electronic annotation

Genes annotated directly (2):
- WNT11 (Wnt family member 11): involved in, IEA
- WNT5A (Wnt family member 5A): involved in, IEA
